Organism: Mus musculus (genes given as human orthologs)
Source: Harmonizome dataset MPO Gene-Phenotype Associations
Set type: phenotype
Association: gene-phenotype associations from phenotyping studies of knockout mice
Measurement: association by various assays depending on phenotype

Genes (33):
SPNS2 DSTN PPP1R13L CCR5 IFNG LMX1B KAT14 PAX6 COL4A1 EDA TRPC4AP LGR4 PEX3 TRPC3 NOTCH1 FOXE3 CXCR2 UCP1 MYH9 MCPH1 TMC8 PGF FOXN1 VEGFB FIGN
SFRP2 FLT1 IFNAR1 CISD2 PLG FOXC1 BMAL1 PRDX6

Gene set: corneal vascularization
formation of blood vessels in the cornea, which normally lacks vessels (Mammalian Phenotype Ontology, MP_0005542)
Link: http://www.informatics.jax.org/searches/Phat.cgi?id=MP:0005542
